GO term: 'de novo' AMP biosynthetic process
Species: Macaca mulatta
Database: Gene Ontology annotations
Description: The chemical reactions and pathways resulting in the formation of adenosine monophosphate (AMP) from inosine 5'-monophosphate (IMP).
Identifier: GO:0044208
Parent terms: is a AMP biosynthetic process
Aspect: biological process
Evidence codes: IBA biological aspect of ancestor; IEA electronic annotation

Genes annotated directly (3):
- ADSS1 (adenylosuccinate synthase 1): involved in, IEA; IBA
- ADSL (adenylosuccinate lyase): involved in, IEA; IBA
- ADSS2 (adenylosuccinate synthase 2): involved in, IBA; IEA

Genes annotated directly: involved in, IEA (5):
PFAS, PAICS, PPAT, GART, ATIC
